microRNA set: GO0060351 cartilage development involved in endochondral bone morphogenesis
Species: Rattus norvegicus
Database: miEAA, miRWalk GO mature

microRNAs (2):
rno-miR-29b-3p, rno-miR-133a-3p
